regulation of mitotic cell cycle (GO:0007346)
Danio rerio, FishEnrichr library GO Biological Process 2018

Set type: genes annotated to a Gene Ontology biological process

Genes (51):
- ccnjl (cyclin J like)
- ccnj (cyclin J)
- pimr139 (Pim proto-oncogene, serine/threonine kinase, related 139)
- strada (STE20 related adaptor alpha)
- si:dkey-81j8
- taok1a (TAO kinase 1a)
- pimr92 (Pim proto-oncogene, serine/threonine kinase, related 92)
- taok3a (TAO kinase 3a)
- pimr133 (Pim proto-oncogene, serine/threonine kinase, related 133)
- oxsr1a (oxidative stress responsive kinase 1a)
- si:dkey-79d12
- ccni2 (cyclin I family, member 2)
- pimr135 (Pim proto-oncogene, serine/threonine kinase, related 135)
- pimr112 (Pim proto-oncogene, serine/threonine kinase, related 112)
- pimr136 (Pim proto-oncogene, serine/threonine kinase, related 136)
- map4k5 (mitogen-activated protein kinase kinase kinase kinase 5)
- pimr128 (Pim proto-oncogene, serine/threonine kinase, related 128)
- pimr118 (Pim proto-oncogene, serine/threonine kinase, related 118)
- ccnf (cyclin F)
- pimr113 (Pim proto-oncogene, serine/threonine kinase, related 113)
- rb1 (retinoblastoma 1)
- pimr124 (Pim proto-oncogene, serine/threonine kinase, related 124)
- pimr129 (Pim proto-oncogene, serine/threonine kinase, related 129)
- pimr138 (Pim proto-oncogene, serine/threonine kinase, related 138)
- LOC795526 (serine/threonine-protein kinase pim-1-like)
- map4k6 (mitogen-activated protein kinase kinase kinase kinase 6)
- trpm7 (transient receptor potential cation channel, subfamily M, member 7)
- si:dkey-93l1
- map4k4 (mitogen-activated protein kinase kinase kinase kinase 4)
- ccni (cyclin I)
- pimr119 (Pim proto-oncogene, serine/threonine kinase, related 119)
- pimr134 (Pim proto-oncogene, serine/threonine kinase, related 134)
- pimr93 (Pim proto-oncogene, serine/threonine kinase, related 93)
- pimr120 (Pim proto-oncogene, serine/threonine kinase, related 120)
- si:dkey-248f6
- pimr127 (Pim proto-oncogene, serine/threonine kinase, related 127)
- pimr132 (Pim proto-oncogene, serine/threonine kinase, related 132)
- dlg1b (discs large MAGUK scaffold protein 1b)
- pimr123 (Pim proto-oncogene, serine/threonine kinase, related 123)
- taok2a (TAO kinase 2a)
- pimr115 (Pim proto-oncogene, serine/threonine kinase, related 115)
- taok1b (TAO kinase 1b)
- pimr110 (Pim proto-oncogene, serine/threonine kinase, related 110)
- pimr117 (Pim proto-oncogene, serine/threonine kinase, related 117)
- si:dkey-42i9
- oxsr1b (oxidative stress responsive kinase 1b)
- map4k2 (mitogen-activated protein kinase kinase kinase kinase 2)
- cdk19 (cyclin dependent kinase 19)
- pimr95 (Pim proto-oncogene, serine/threonine kinase, related 95)
- pimr131 (Pim proto-oncogene, serine/threonine kinase, related 131)
- taok2b (TAO kinase 2b)
